GO term: cellular response to unfolded protein
Species: Escherichia coli K-12
Database: Gene Ontology annotations
Description: Any process that results in a change in state or activity of a cell (in terms of movement, secretion, enzyme production, gene expression, etc.) as a result of an unfolded protein stimulus.
Identifier: GO:0034620
Parent terms: is a response to unfolded protein; is a cellular response to topologically incorrect protein
Aspect: biological process
Evidence codes: IDA direct assay

Genes annotated directly (1):
- dnaK (chaperone protein DnaK): involved in, IDA PMID:2203539; IDA PMID:7900997
